# CLN3 disease ORPHA:228346

Organism: Homo sapiens
Source: Enrichr library Orphanet Augmented 2021
Set type: genes associated with a disease
Resource: http://www.orphadata.org/

Genes (101):
DPEP2, SLC11A1, PSD4, IFI35, SYTL1, APBA3, APOBR, ITGAL, NAGK, TMEM134, DTX2, RNPEPL1, SYNGR2, ARRDC1, LRCH4, TAPBP, RILPL2, DBNL, CLK3, ARHGAP45, ARHGEF1, PHKG2, SLC12A9, ARPC1B, SLC25A45,
RAB4B, HPS1, MTMR14, NADSYN1, SLC67A1, GPR35, ACSF3, SCAMP2, RHBDF2, ADGRE5, FLT3LG, ISG20, ANKRD13D, TYMP, MAP3K11, NAGPA, ZDHHC24, TANGO2, PLEKHM1, ATG16L2, AP5Z1, TMUB2, STXBP2, CCDC88B, CORO7,
P2RX4, UNC13D, BORCS8, GSTK1, U2AF1L4, ADGRE2, IL12RB1, MYO1F, PTPN6, ARHGAP27, WDR55, C5AR2, TCIRG1, GNPTG, IGFLR1, CLN3, CYB561A3, SIRT7, SLC8B1, HSH2D, ELMOD3, DHRS1, TAPBPL, CCDC159, MKNK1,
PHYKPL, FCSK, VRK3, PRAM1, LAT, POLD4, IFI30, CYBC1, GGA1, RNASET2, SWSAP1, NINJ1, SPNS1, TMEM150B, MCOLN1, POLM, TSLIG3C, IL17RA, SLC35H1, ACAA1, NUDT22, IRF1, IL10RB, NFKBID, PLEKHM1P1,
GALNS
